Organism: Homo sapiens
Source: miEAA, NPInter mature

microRNAs (1):
hsa-miR-106a-3p

microRNA set: RP1-63G5.5
